GO term: positive regulation of retrograde transport, endosome to Golgi
Species: Sus scrofa
Database: Gene Ontology annotations
Description: Any process that activates or increases the frequency, rate or extent of retrograde transport, endosome to Golgi.
Identifier: GO:1905281
Synonyms: positive regulation of retrograde (endosome to Golgi) transport; up regulation of retrograde (endosome to Golgi) transport; up regulation of retrograde transport, endosome to Golgi; up-regulation of retrograde (endosome to Golgi) transport; up-regulation of retrograde transport, endosome to Golgi; upregulation of retrograde (endosome to Golgi) transport
Parent terms: is a positive regulation of intracellular transport; is a regulation of retrograde transport, endosome to Golgi
Regulates: positively regulates retrograde transport, endosome to Golgi
Aspect: biological process
Evidence codes: IEA electronic annotation

Genes annotated directly (1):
- EIPR1 (EARP complex and GARP complex interacting protein 1): involved in, IEA
